Organism: Homo sapiens
Source: Rat Genome Database disease ontology annotations
Evidence codes: IDA direct assay

Genes annotated directly (1):
- CDKN2B (cyclin dependent kinase inhibitor 2B): IDA PMID:18384396

Disease: erythema infectiosum
A viral exanthem that has material basis in Human parvovirus B19 (Erythroparvovirus primate1).
Identifier: DOID:8743
Synonyms: Fifth Disease
Parent terms: is a viral exanthem; is a Parvoviridae Infections; is a Erythema
